Organism: Homo sapiens
Source: miEAA, NPInter mature

microRNAs (4):
hsa-miR-1248 hsa-miR-135b-3p hsa-miR-135a-5p hsa-miR-600

microRNA set: RGS6
